Relations of Saccharomyces cerevisiae ATG7 in curated interaction databases, through Pathway Commons

ATG7 interacts with ATG10 (IntAct/BioGRID) [PMID 10508157, 18719252, 22056771, 23142976]; ATG12 (IntAct/BioGRID) [PMID 10233150, 10688190, 11139573, 11283351, 12965207]; ATG3 (IntAct/BioGRID) [PMID 10688190, 11139573, 11283351, 12965207, 17227760, 17986448 and 5 more]; CCR4 (BioGRID) [PMID 29158339].